Gene set: Demyelination MP:0000921
Species: Mus musculus
Database: Enrichr library MGI Mammalian Phenotype Level 4 2024
Set type: genes associated with a phenotype
Resource: http://www.informatics.jax.org/

Genes (76):
Acbd5 Adam22 Aire Arsa Aspa Atp8a2 Bace1 C3ar1 Canx Cd19 Cd300lf Cd4 Cd59a Cd86 Cd8a Cfap276 Cisd2 Coq9 Cp Csf1r Cx3cr1 Cxcl10 Dst Edaradd Eef1a2
Eif2b5 Fa2h Fasl Fas Fgd4 Fig4 Galc Gars1 Gjb1 Gjc3 Gnptab HLA-A Hspg2 Ifnb1 Kif14 Lama2 Lamc1 Lgi4 Litaf Lpin1 Mgat5b Mpz Mag Psap Myd88
Ndrg1 Npc1 Opa1 Pex7 Pitpna Plp1 Prf1 Mbp Ptpre Pmp22 Qki Reep1 Scarb2 Scn8a Scyl1 Sh3tc2 Slc12a6 Slc17a5 Slc33a1 Sox10 Stmn1 Tenm4 Tert Tpp1 Tubb4a
Ugt8a
